Organism: Homo sapiens
Source: miEAA, miRPathDB GO Biological process mature

microRNAs (7):
- hsa-miR-124-3p
- hsa-miR-133b
- hsa-miR-199a-5p
- hsa-miR-200c-3p
- hsa-miR-203a-3p
- hsa-miR-205-5p
- hsa-miR-3162-3p

microRNA set: regulation of chondrocyte differentiation
